miR-494-3p
Mus musculus, TargetScan Mouse

Method: predicted from conserved seed matches in 3' UTRs; 8mer sites are usually the strongest, then 7mer-m8 and 7mer-A1

Predicted targets whose best site is 7mer-1a (104):
- Ralgps1 (Ral GEF with PH domain and SH3 binding motif 1)
- Lratd1 (LRAT domain containing 1)
- Fbxl17 (F-box and leucine-rich repeat protein 17)
- Fgf7 (fibroblast growth factor 7)
- Fhod3 (formin homology 2 domain containing 3)
- Ark2c (arkadia (RNF111) C-terminal like ring finger ubiquitin ligase 2C)
- Rad54l2 (RAD54 like 2 (S. cerevisiae))
- Cul1 (cullin 1)
- Slc25a30 (solute carrier family 25, member 30)
- Arhgap19 (Rho GTPase activating protein 19)
- Tmem248 (transmembrane protein 248)
- Golph3 (golgi phosphoprotein 3)
- Cdk6 (cyclin dependent kinase 6)
- Gdnf (glial cell line derived neurotrophic factor)
- Cast (calpastatin)
- Lrrc4c (leucine rich repeat containing 4C)
- Grin2a (glutamate receptor, ionotropic, NMDA2A (epsilon 1))
- Mtdh (metadherin)
- Msantd2 (Myb/SANT-like DNA-binding domain containing 2)
- Nrp1 (neuropilin 1)
- Exoc6b (exocyst complex component 6B)
- Usp48 (ubiquitin specific peptidase 48)
- Dcaf7 (DDB1 and CUL4 associated factor 7)
- Kif2a (kinesin family member 2A)
- Gpr137c (G protein-coupled receptor 137C)
- Robo2 (roundabout guidance receptor 2)
- Fap (fibroblast activation protein)
- Cxcr5 (C-X-C motif chemokine receptor 5)
- Mdga2 (MAM domain containing glycosylphosphatidylinositol anchor 2)
- Dhx35 (DEAH-box helicase 35)
- Pknox1 (Pbx/knotted 1 homeobox)
- Ptpre (protein tyrosine phosphatase receptor type E)
- Farp1 (FERM, ARH/RhoGEF and pleckstrin domain protein 1)
- Clasp1 (CLIP associating protein 1)
- Tmem212 (transmembrane protein 212)
- Stam (signal transducing adaptor molecule (SH3 domain and ITAM motif) 1)
- Adipor2 (adiponectin receptor 2)
- Tbc1d8 (TBC1 domain family, member 8)
- Ikzf3 (IKAROS family zinc finger 3)
- Traf3 (TNF receptor-associated factor 3)
- Ppfia3 (protein tyrosine phosphatase, receptor type, f polypeptide (PTPRF), interacting protein (liprin), alpha 3)
- Pcif1 (phosphorylated CTD interacting factor 1)
- Zbtb20 (zinc finger and BTB domain containing 20)
- Tomm70a (translocase of outer mitochondrial membrane 70A)
- Smndc1 (survival motor neuron domain containing 1)
- Pgpep1l (pyroglutamyl-peptidase I-like)
- Dars2 (aspartyl-tRNA synthetase 2 (mitochondrial))
- Sema3a (sema domain, immunoglobulin domain (Ig), short basic domain, secreted, (semaphorin) 3A)
- Agfg1 (ArfGAP with FG repeats 1)
- Tstd2 (thiosulfate sulfurtransferase (rhodanese)-like domain containing 2)
- Xkr9 (XK related 9)
- Rnf152 (ring finger protein 152)
- Zfp770 (zinc finger protein 770)
- Tet3 (tet methylcytosine dioxygenase 3)
- Fam171b (family with sequence similarity 171, member B)
- Rbm26 (RNA binding motif protein 26)
- Cyfip2 (cytoplasmic FMR1 interacting protein 2)
- Ldlrap1 (low density lipoprotein receptor adaptor protein 1)
- Glra2 (glycine receptor, alpha 2 subunit)
- Mmp14 (matrix metallopeptidase 14 (membrane-inserted))
- Gpm6a (glycoprotein m6a)
- Tbx22 (T-box 22)
- Rfx7 (regulatory factor X, 7)
- Pygo1 (pygopus 1)
- Adgrl2 (adhesion G protein-coupled receptor L2)
- Xiap (X-linked inhibitor of apoptosis)
- Sgms2 (sphingomyelin synthase 2)
- Rbmx (RNA binding motif protein, X chromosome)
- Fam91a1 (family with sequence similarity 91, member A1)
- Tbl1x (transducin beta like 1 X-linked)
- Scyl2 (SCY1-like 2 (S. cerevisiae))
- Cluh (clustered mitochondria homolog)
- Cnbp (cellular nucleic acid binding protein)
- Ppif (peptidylprolyl isomerase F (cyclophilin F))
- Rap2b (RAP2B, member of RAS oncogene family)
- Tmem126a (transmembrane protein 126A)
- Cecr2 (CECR2, histone acetyl-lysine reader)
- Ybx1 (Y box protein 1)
- Primpol (primase and polymerase (DNA-directed))
- Gatad2b (GATA zinc finger domain containing 2B)
- Hnrnpr (heterogeneous nuclear ribonucleoprotein R)
- Hivep1 (human immunodeficiency virus type I enhancer binding protein 1)
- Asxl2 (ASXL transcriptional regulator 2)
- Wdr20 (WD repeat domain 20)
- Scn3a (sodium channel, voltage-gated, type III, alpha)
- Bcl2l11 (BCL2 like 11)
- Zfp638 (zinc finger protein 638)
- Nsd1 (nuclear receptor-binding SET-domain protein 1)
- Mtif3 (mitochondrial translational initiation factor 3)
- Zmat2 (zinc finger, matrin type 2)
- Cntn3 (contactin 3)
- Trappc13 (trafficking protein particle complex 13)
- Rnd1 (Rho family GTPase 1)
- Tti2 (TELO2 interacting protein 2)
- Nckap1l (NCK associated protein 1 like)
- Aven (apoptosis, caspase activation inhibitor)
- Speg (SPEG complex locus)
- Ubr5 (ubiquitin protein ligase E3 component n-recognin 5)
- Naa15 (N(alpha)-acetyltransferase 15, NatA auxiliary subunit)
- Sparc (secreted acidic cysteine rich glycoprotein)
- Pdzrn3 (PDZ domain containing RING finger 3)
- 4833439L19Rik (RIKEN cDNA 4833439L19 gene)
- Dpysl2 (dihydropyrimidinase-like 2)
- Sptssa (serine palmitoyltransferase, small subunit A)

Predicted targets whose best site is 7mer-m8 (204):
3110018I06Rik, Acbd3, Acp1, Adam10, Adcy5, Adcy6, Ago3, Akirin1, Arhgap31, Arhgef12, Arhgef17, Arid4b, Asxl3, Atf2, Atf3, Atp10a, Atp5mc2, Atp7a, Bambi, Bcorl1, Bmal1, Bmpr1a, Bnc2, Btbd10, Cacna1c,
Cacna2d1, Camk1, Camk2d, Cand1, Canx, Cbx3, Ccnt1, Celf1, Cep57l1, Chd9, Chfr, Chtf8, Clta, Cnih1, Col12a1, Csmd3, Csrnp3, Ctdsp1, Cyb5a, Dcp2, Ddx25, Dennd11, Dhx33, Dmd, Dpysl3,
Dscaml1, Dusp23, Eif5, Enah, Ero1b, Extl2, Fbxo11, Fbxo38, Fgfr2, Foxj2, Foxj3, Fut8, Fzd2, Fzd3, Galnt7, Gapvd1, Gca, Ggnbp2, Gk5, Gli3, Gm10295, Gmeb1, Gng12, Grik2, Grm1,
H3f3b, Hhip, Hmgb2, Hoxb4, Hs3st3b1, Igdcc4, Impg2, Ing3, Ipcef1, Irf2bpl, Itpr2, Jak2, Jund, Kdm5c, Khdrbs1, Kmt5b, Krtcap2, Ktn1, Las1l, Lca5, Lcor, Lmo1, Lmx1a, Lpgat1, Lrp1b,
Lrrc19, Luc7l3, Map3k2, Mat2a, Mcc, Megf9, Mfap3l, Mga, Mier1, Mrpl14, Msr1, Mtcl1, Mylip, Naa25, Ndufaf7, Nherf2, Npas3, Nr6a1, Nsg2, Osbpl6, Pax9, Pbrm1, Pcolce, Pcsk1, Pik3ca,
Pik3cb, Pitx2, Plcb1, Pou3f2, Pou4f3, Ppp1r21, Prickle2, Prpf4b, Prr14, Prrg1, Pura, Purb, Rab40b, Rad51d, Ralgapa2, Ranbp6, Rap1b, Rasa3, Rasgrf2, Recql, Rnf20, Rora, Rprd1a, Sestd1, Setd7,
Sfswap, Sgip1, Sgms1, Sh3bgrl, Sh3pxd2a, Shank3, Slc24a4, Slc25a16, Slc35g1, Slc39a1, Slc39a9, Slit2, Smarcc2, Smarce1, Sox7, Srsf7, Ssx2ip, St7l, Stac2, Stau2, Stxbp5, Syne2, Syt14, Szrd1, Tanc2,
Tead1, Tgif1, Tlnrd1, Trank1, Ttbk2, Ttll1, Tyro3, Ube2i, Ube2k, Ubfd1, Ugt8a, Ulk2, Usp31, Vkorc1l1, Vps26b, Wapl, Wdr44, Wdr82, Wdr83os, Wnt3, Wwc2, Xk, Ythdf2, Zbtb43, Zc3h12b,
Zcrb1, Zfp281, Zic2, Zzz3

Predicted targets whose best site is 8mer (217):
Susd1, Ifna12, Arhgap8, Rrp12, Mpeg1, Hmgcs1, Atrx, Ap5m1, Zbtb44, Pak5, Eps15, N4bp2l2, Lif, Stxbp6, Klhl11, Tmem255a, Acp3, Dennd6a, Hdhd2, Tsc22d1, Cacna2d4, Nbeal1, Rb1cc1, Nek7, Dcp1a,
Cystm1, Rab11a, Rbm39, Wipf1, Acvr1c, Phf24, Rc3h2, Igf1r, Col6a6, Cdk12, Card6, Skida1, Pakap, Mapk8, Sla2, Map2k6, Ipo7, Gan, Nfib, Lyve1, Hspa4l, Slc26a3, Prkcb, Dcbld2, Arl6ip1,
Rgs20, Bmpr2, Ccdc138, Shank2, St8sia3, Nmnat2, Cks1b, Atp8a2, Lrat, Trp73, Ptprq, Cggbp1, Gm5627, Ufl1, Gm10742, Zdhhc20, Prss48, Hipk3, Masp1, Slc5a3, Unc80, Tspan3, F930015N05Rik, Cul4a, Etfrf1,
Phox2b, Pnpla8, Sdhaf3, Usp46, Gk, Phf8, Pbx1, Ccnd2, Umad1, Stt3b, Cxxc4, Clock, Tacc2, Zranb3, Mfhas1, Cox7c, Upf2, Bhlhe40, Ankrd50, Erbb4, Syncrip, Socs5, Oaf, 5031439G07Rik, Elf2,
Gtf2f2, Gcc2, Dgkg, Scarb2, Cntd1, Pds5b, Gpr45, Col25a1, Tia1, Stx12, B230219D22Rik, Trip12, Ntrk3, Plxdc2, Zfp42, Nsg1, Akap8, Tbc1d1, Camk1d, Ubp1, Nexmif, Vps37a, Ms4a6b, Cbll1, Ccdc59,
Grhl1, Igf2bp1, Nadk2, Nutf2-ps1, Anks1b, Nectin3, H3f3a, Ccbe1, Nutf2, Bcap29, Tacc1, Gabra5, Bcl7a, Celf2, Sfpq, Arhgap5, Socs6, Tmem263, Zcchc2, Dsg2, Gprasp2, Mettl25b, Ankhd1, Ar, Pou3f4,
Morf4l2, Smarca5, Nhlh2, Mdfic2, Sema3d, Mrpl58, Slc72a1, Vcpip1, Rock1, Pdpr, Trim44, Ubxn2a, Nova1, Septin9, Hapstr1, Avl9, Tmem132b, Rsbn1, Ccdc42, Cks1brt, Exd2, Slc25a40, Dlgap1, Prtg, Ppargc1a,
Cdca2, Lysmd3, Camsap2, Amfr, Ctbs, Gm5084, Api5, Mal, Ddx4, Glis3, Pten, Nadk, Kcnj1, Zyg11b, Abi1, Armcx3, Lrfn5, Slc1a2, Shtn1, Mmd, Gabra3, Zfhx3, Rab35, Mospd2, Dnaja2,
Rbm4b, Grina, Ankfn1, Cftr, Ptpn12, Pigm, Cfap95, Elovl5, Nkrf, Bach1, Mybl1, Elp1, Gm20604, Tmem94, Trps1, Ppp2r3a, Ptprg
